Organism: Rattus norvegicus
Source: Gene Ontology annotations
Aspect: biological process
Evidence codes: IDA direct assay; IEA electronic annotation; IEP expression pattern; ISO sequence orthology; ISS sequence or structural similarity

Genes annotated directly (9):
- Dagla (diacylglycerol lipase, alpha): acts upstream of or within, ISS; ISO
- Nfix (nuclear factor I X): involved in, ISO
- Racgap1 (Rac GTPase-activating protein 1): involved in, ISO
- Kcna1 (potassium voltage-gated channel subfamily A member 1): involved in, ISO
- Shh (sonic hedgehog signaling molecule): acts upstream of or within, ISO | involved in, ISS
- Ifrd1 (interferon-related developmental regulator 1): involved in, IEP PMID:8919308
- Eml1 (EMAP like 1): involved in, ISS; ISO
- Plxnb2 (plexin B2): involved in, IEA; ISO
- Gh1 (growth hormone 1): involved in, IDA PMID:19524466

Genes annotated directly: acts upstream of or within, ISO (13):
Acsl6, Ascl1, Daglb, Frs2, Fzd9, Hhip, Id4, Nde1, Neurod4, Numb, Numbl, Pafah1b1, Zzef1

Further genes annotated to more specific terms (13):
- Akna (AT-hook transcription factor)
- Arhgef2 (Rho/Rac guanine nucleotide exchange factor 2)
- Fgf13 (fibroblast growth factor 13)
- Ckap2l (cytoskeleton associated protein 2-like)
- Sox5 (SRY-box transcription factor 5)
- Aspm (assembly factor for spindle microtubules)
- Dct (dopachrome tautomerase)
- Fgfr2 (fibroblast growth factor receptor 2)
- Fgfr1 (Fibroblast growth factor receptor 1)
- Lef1 (lymphoid enhancer binding factor 1)
- Tead3 (TEA domain transcription factor 3)
- Dock7 (dedicator of cytokinesis 7)
- Rab10 (RAB10, member RAS oncogene family)

GO term: neuroblast proliferation
The expansion of a neuroblast population by cell division. A neuroblast is any cell that will divide and give rise to a neuron.
Identifier: GO:0007405
Parent terms: is a neural precursor cell proliferation; part of generation of neurons
Child terms with annotated genes: neuroblast division (15)
